ammonium homeostasis (GO:0097272)
Mus musculus, miEAA, GO Annotations indirect mature

microRNAs (12):
mmu-miR-5127, mmu-miR-3110-5p, mmu-miR-3064-5p, mmu-miR-1971, mmu-miR-335-5p, mmu-miR-3087-3p, mmu-miR-188-5p, mmu-miR-150-5p, mmu-miR-5125, mmu-miR-1981-5p, mmu-miR-3085-3p, mmu-miR-3470a
